intermembrane phospholipid transfer
Sus scrofa, Gene Ontology annotations

The transport of phospholipids between membranes in which a phospholipid molecule is transported through an aqueous phase from the outer leaflet of a donor membrane to the outer leaflet of an acceptor membrane.

Identifier: GO:0120010
Parent terms: is a phospholipid transport; is a intermembrane lipid transfer
Aspect: biological process
Evidence codes: IBA biological aspect of ancestor; IEA electronic annotation

Genes annotated directly (1):
- TRIAP1 (TP53 regulated inhibitor of apoptosis 1): involved in, IBA

Genes annotated directly: involved in, IEA (5):
NME4, OSBPL5, OSBPL8, STARD7, VAT1
